Organism: Pseudomonas aeruginosa PAO1
Source: Gene Ontology annotations
Aspect: biological process
Evidence codes: IBA biological aspect of ancestor

Genes annotated directly (1):
- thiI (thiamine biosynthesis protein ThiI): involved in, IBA

GO term: tRNA 4-thiouridine biosynthesis
The processes whereby a uridine residue in a tRNA is converted to 4-thiouridine. Typically 4-thiouridine is found at position 8, in many transfer RNAs.
Identifier: GO:0002937
Parent terms: is a tRNA thio-modification
